Ing4 (inhibitor of growth family, member 4)
Mus musculus, TFLink, small- and large-scale evidence

Targets (1):
- Trp53 (transformation related protein 53)
